Organism: Gallus gallus
Source: Gene Ontology annotations
Aspect: molecular function
Evidence codes: IEA electronic annotation

Genes annotated directly (2):
- VPS4A (vacuolar protein sorting 4 homolog A): enables, IEA
- HSPA8 (heat shock protein family A (Hsp70) member 8): enables, IEA

GO term: ATP-dependent protein disaggregase activity
An ATP-dependent molecular chaperone activity that mediates the solubilization of ordered protein aggregates.
Identifier: GO:0140545
Parent terms: is a ATP-dependent activity; is a protein-containing complex destabilizing activity
